ATPase activator activity
Escherichia coli K-12, Gene Ontology annotations

Binds to and increases the activity of an ATP hydrolysis activity.

Identifier: GO:0001671
Synonyms: ATPase stimulator activity
Parent terms: is a molecular function activator activity
Aspect: molecular function
Evidence codes: IDA direct assay; IEA electronic annotation

Genes annotated directly (3):
- hscB: enables, IEA
- minE (Z-ring positioning protein MinE): enables, IDA PMID:11983867
- djlC (co-chaperone DjlC): enables, IDA PMID:12054669; IDA PMID:12183460
